# protein depalmitoylation

Organism: Bos taurus
Source: Gene Ontology annotations
Aspect: biological process
Evidence codes: IDA direct assay; ISS sequence or structural similarity

The removal of palymitoyl groups from a lipoprotein.

Genes annotated directly (3):
- ABHD10 (abhydrolase domain containing 10, depalmitoylase): involved in, ISS
- LYPLA1 (lysophospholipase 1): involved in, ISS
- PPT1 (palmitoyl-protein thioesterase 1): involved in, IDA PMID:7901201; ISS; ISS PMID:8895569

Identifier: GO:0002084
Parent terms: is a protein deacylation; is a lipoprotein catabolic process; is a macromolecule depalmitoylation
